Organism: Nakaseomyces glabratus CBS 138
Source: Gene Ontology annotations
Aspect: molecular function
Evidence codes: IEA electronic annotation

Genes annotated directly (1):
- CAGL0J10736g: enables, IEA

GO term: protein methylesterase activity
Catalysis of the reaction: protein amino acid methyl ester + H2O = protein amino acid + methanol.
Identifier: GO:0051723
Synonyms: protein carboxylic ester hydrolase activity
Parent terms: is a carboxylic ester hydrolase activity; is a catalytic activity, acting on a protein
